Gene set: Langerhans Cells
Species: Homo sapiens
Database: Enrichr library PanglaoDB Augmented 2021
Set type: marker genes of a cell type
Resource: https://panglaodb.se/

Genes (123):
CD180, JAML, LILRB4, CSF1R, GPNMB, HLA-DMB, SNX20, NCF4, HLA-DQB2, PTPRC, FCER1G, HLA-DPB1, PLEK, HCK, CD80, CIITA, CD86, HAVCR2, CD300LF, SLAMF7, HLA-DRA, SPI1, TLR4, ITGAM, CD84,
PARVG, ITGAX, CD52, CLDN1, HLA-DQA1, TLR8, HLA-F, CCR5, CD1A, LY86, CYTH4, HLA-DQA2, ACHE, CD53, NCF1, AOAH, AHR, HLA-DQB3, C1QA, SIGLEC7, HLA-DRB9, LAPTM5, ITGAL, RNASE6, LILRB2,
LSP1, HK3, HLA-DRB1, MS4A4A, CTSS, FGR, SIGLEC9, AIF1, CLEC7A, NCF2, HLA-DMA, MS4A14, FCGR2A, CD1C, FCGR1A, BIN2, MYO1F, IL10RA, PRKCB, ARHGAP30, HLA-DRB3, LGALS9, NAPSB, ITGB2, SASH3,
CD74, TAGAP, LILRB1, CCL4, HLA-DPA1, PIK3R5, HLA-DQB1, IGSF6, EHF, HLA-DRB5, FGD2, CLEC10A, TLR9, TLR2, SIGLEC1, FCGR2C, NCF1B, APOBR, LYZ, PIK3R6, MS4A6A, CYBB, CYTIP, FGL2, IRF8,
MPEG1, FCGR3A, MNDA, EPCAM, CCR1, IGKC, TLR7, TYROBP, CD48, HLA-DRB6, CCR6, NCKAP1L, CSF2RB, MS4A7, LCP2, PTAFR, NFAM1, ALOX5, NCF1C, FCGR2B, CD207, CD300A, WDFY4
